Organism: Homo sapiens
Source: Rat Genome Database disease ontology annotations
Evidence codes: IAGP association of genotype and phenotype

Genes annotated directly (1):
- CEP19 (centrosomal protein 19): IAGP from OMIM; IAGP from ClinVar PMID:28492532

Disease: Morbid Obesity and Spermatogenic Failure
Identifier: DOID:9004698
Synonyms: MOSPGF
Parent terms: is a spermatogenic failure; is a morbid obesity
